Organism: Homo sapiens
Source: Enrichr library Rare Diseases AutoRIF Gene Lists
Set type: genes associated with a disease
Resource: https://amp.pharm.mssm.edu/geneshot/

Genes (20):
C5, DLL3, HES7, IDE, JAG1, LFNG, MESP2, NODAL, NOTCH1, NOTCH2, NOTCH3, PAX1, PAX9, PKD2, PKHD1, SCD, SMAD1, SMAD2, SRI, TBX6

Set: Jarcho Levin syndrome
